primary ciliary dyskinesia 15
Rattus norvegicus, Rat Genome Database disease ontology annotations

A primary ciliary dyskinesia that is characterized by autosomal recessive inheritance with inner dynein arm defect, axonemal disorganization, recurrent respiratory infections and has material basis in homozygous or compound heterozygous mutation in the CCDC40 gene on chromosome 17q25.

Identifier: DOID:0110623
Synonyms: CCDC40-related condition; CCDC40-RELATED DISORDERS; CILD15; primary ciliary dyskinesia 15, with or without situs inversus
Parent terms: is a primary ciliary dyskinesia
Evidence codes: ISO sequence orthology

Genes annotated directly (1):
- Ccdc40 (coiled-coil domain 40 molecular ruler complex subunit): ISO from OMIM; ISO from ClinVar PMID:16199547
